Organism: Saccharomyces cerevisiae S288C
Source: Gene Ontology annotations
Aspect: biological process
Evidence codes: IDA direct assay

Genes annotated directly (1):
- MIY2 (ubiquitinyl hydrolase 1): involved in, IDA PMID:27292798

GO term: protein K48-linked deubiquitination
A protein deubiquitination process in which a K48-linked ubiquitin chain, i.e. a polymer of ubiquitin formed by linkages between lysine residues at position 48 of the ubiquitin monomers, is removed from a protein.
Identifier: GO:0071108
Parent terms: is a protein deubiquitination
